Organism: Mus musculus
Source: miEAA, miRTarBase mature

microRNAs (3):
- mmu-miR-124-3p
- mmu-miR-149-5p
- mmu-miR-324-3p

microRNA set: Ppp1r1a
